microRNA set: HNRNPDL
Species: Homo sapiens
Database: miEAA, NPInter mature

microRNAs (8):
- hsa-miR-505-3p
- hsa-miR-378a-5p
- hsa-miR-339-5p
- hsa-miR-216a-3p
- hsa-miR-431-3p
- hsa-miR-493-3p
- hsa-miR-383-5p
- hsa-miR-582-3p
